RNA polymerase II preinitiation complex assembly
Homo sapiens, Harmonizome dataset GO Biological Process Annotations 2023

The aggregation, arrangement and bonding together of proteins on an RNA polymerase II promoter DNA to form the transcriptional preinitiation complex (PIC), the formation of which is a prerequisite for transcription by RNA polymerase. (Gene Ontology, GO_0051123)

Link: http://amigo.geneontology.org/amigo/term/GO_0051123
Set type: biological process
Association: gene-biological process associations from curated gene annotations
Measurement: association by literature curation

Genes (57):
- MED8 (mediator complex subunit 8)
- MED17 (mediator complex subunit 17)
- TAF1L (TATA-box binding protein associated factor 1 like)
- MED19 (mediator complex subunit 19)
- ESR1 (estrogen receptor 1)
- MED29 (mediator complex subunit 29)
- TAF5 (TATA-box binding protein associated factor 5)
- MED21 (mediator complex subunit 21)
- TAF11L9 (TATA-box binding protein associated factor 11 like 9)
- MED7 (mediator complex subunit 7)
- TAF9 (TATA-box binding protein associated factor 9)
- TAF11L11 (TATA-box binding protein associated factor 11 like 11)
- TBP (TATA-box binding protein)
- TAF11L14 (TATA-box binding protein associated factor 11 like 14)
- TAF12 (TATA-box binding protein associated factor 12)
- TAF4B (TATA-box binding protein associated factor 4b)
- GTF2A1 (general transcription factor IIA subunit 1)
- MED30 (mediator complex subunit 30)
- GTF2B (general transcription factor IIB)
- MED15 (mediator complex subunit 15)
- TAF6L (TATA-box binding protein associated factor 6 like)
- MED26 (mediator complex subunit 26)
- MED22 (mediator complex subunit 22)
- TAF4 (TATA-box binding protein associated factor 4)
- TAF7L (TATA-box binding protein associated factor 7 like)
- MED14 (mediator complex subunit 14)
- GTF2A2 (general transcription factor IIA subunit 2)
- MED20 (mediator complex subunit 20)
- TAF7 (TATA-box binding protein associated factor 7)
- DR1 (down-regulator of transcription 1)
- TAF11L12 (TATA-box binding protein associated factor 11 like 12)
- MED10 (mediator complex subunit 10)
- MED31 (mediator complex subunit 31)
- TAF6 (TATA-box binding protein associated factor 6)
- MED18 (mediator complex subunit 18)
- TAF3 (TATA-box binding protein associated factor 3)
- LOC646066
- TAF8 (TATA-box binding protein associated factor 8)
- TAF13 (TATA-box binding protein associated factor 13)
- TAF1 (TATA-box binding protein associated factor 1)
- MED4 (mediator complex subunit 4)
- LOC102723526
- TAF10 (TATA-box binding protein associated factor 10)
- MED9 (mediator complex subunit 9)
- TAF11 (TATA-box binding protein associated factor 11)
- LOC391746
- MED28 (mediator complex subunit 28)
- TAF2 (TATA-box binding protein associated factor 2)
- MED16 (mediator complex subunit 16)
- LOC646103
- MED23 (mediator complex subunit 23)
- LOC391742
- MED6 (mediator complex subunit 6)
- TAF11L13 (TATA-box binding protein associated factor 11 like 13)
- MED11 (mediator complex subunit 11)
- MED1 (mediator complex subunit 1)
- MED27 (mediator complex subunit 27)
